fc epsilon ri signaling pathway
Homo sapiens, Harmonizome dataset KEGG Pathways

Link: http://www.genome.jp/kegg/pathway/hsa/hsa04664.html
Set type: pathway
Association: protein-pathway associations from curated pathways
Measurement: association by literature curation

Genes (74):
- AKT1 (AKT serine/threonine kinase 1)
- AKT2 (AKT serine/threonine kinase 2)
- AKT3 (AKT serine/threonine kinase 3)
- BTK (Bruton tyrosine kinase)
- CSF2 (colony stimulating factor 2)
- FCER1A (Fc epsilon receptor Ia)
- FCER1G (Fc epsilon receptor Ig)
- FYN (FYN proto-oncogene, Src family tyrosine kinase)
- GAB2 (GRB2 associated binding protein 2)
- GRB2 (growth factor receptor bound protein 2)
- HRAS (HRas proto-oncogene, GTPase)
- IL13 (interleukin 13)
- IL3 (interleukin 3)
- IL4 (interleukin 4)
- IL5 (interleukin 5)
- INPP5D (inositol polyphosphate-5-phosphatase D)
- KRAS (KRas proto-oncogene, GTPase)
- LAT (linker for activation of T cells)
- LCP2 (lymphocyte cytosolic protein 2)
- LYN (LYN proto-oncogene, Src family tyrosine kinase)
- MAP2K1 (mitogen-activated protein kinase kinase 1)
- MAP2K2 (mitogen-activated protein kinase kinase 2)
- MAP2K3 (mitogen-activated protein kinase kinase 3)
- MAP2K4 (mitogen-activated protein kinase kinase 4)
- MAP2K6 (mitogen-activated protein kinase kinase 6)
- MAP2K7 (mitogen-activated protein kinase kinase 7)
- MAPK1 (mitogen-activated protein kinase 1)
- MAPK10 (mitogen-activated protein kinase 10)
- MAPK11 (mitogen-activated protein kinase 11)
- MAPK12 (mitogen-activated protein kinase 12)
- MAPK13 (mitogen-activated protein kinase 13)
- MAPK14 (mitogen-activated protein kinase 14)
- MAPK3 (mitogen-activated protein kinase 3)
- MAPK8 (mitogen-activated protein kinase 8)
- MAPK9 (mitogen-activated protein kinase 9)
- MS4A2 (membrane spanning 4-domains A2)
- NRAS (NRAS proto-oncogene, GTPase)
- PDK1 (pyruvate dehydrogenase kinase 1)
- PIK3CA (phosphatidylinositol-4,5-bisphosphate 3-kinase catalytic subunit alpha)
- PIK3CB (phosphatidylinositol-4,5-bisphosphate 3-kinase catalytic subunit beta)
- PIK3CD (phosphatidylinositol-4,5-bisphosphate 3-kinase catalytic subunit delta)
- PIK3CG (phosphatidylinositol-4,5-bisphosphate 3-kinase catalytic subunit gamma)
- PIK3R1 (phosphoinositide-3-kinase regulatory subunit 1)
- PIK3R2 (phosphoinositide-3-kinase regulatory subunit 2)
- PIK3R3 (phosphoinositide-3-kinase regulatory subunit 3)
- PIK3R5 (phosphoinositide-3-kinase regulatory subunit 5)
- PLA2G10 (phospholipase A2 group X)
- PLA2G12A (phospholipase A2 group XIIA)
- PLA2G12B (phospholipase A2 group XIIB)
- PLA2G1B (phospholipase A2 group IB)
- PLA2G2A (phospholipase A2 group IIA)
- PLA2G2D (phospholipase A2 group IID)
- PLA2G2E (phospholipase A2 group IIE)
- PLA2G2F (phospholipase A2 group IIF)
- PLA2G3 (phospholipase A2 group III)
- PLA2G4A (phospholipase A2 group IVA)
- PLA2G5 (phospholipase A2 group V)
- PLA2G6 (phospholipase A2 group VI)
- PLCG1 (phospholipase C gamma 1)
- PLCG2 (phospholipase C gamma 2)
- PRKCA (protein kinase C alpha)
- PRKCD (protein kinase C delta)
- PRKCE (protein kinase C epsilon)
- RAC1 (Rac family small GTPase 1)
- RAC2 (Rac family small GTPase 2)
- RAC3 (Rac family small GTPase 3)
- RAF1 (Raf-1 proto-oncogene, serine/threonine kinase)
- SOS1 (SOS Ras/Rac guanine nucleotide exchange factor 1)
- SOS2 (SOS Ras/Rho guanine nucleotide exchange factor 2)
- SYK (spleen associated tyrosine kinase)
- TNF (tumor necrosis factor)
- VAV1 (vav guanine nucleotide exchange factor 1)
- VAV2 (vav guanine nucleotide exchange factor 2)
- VAV3 (vav guanine nucleotide exchange factor 3)
